Set: H3K4me3 A549 hg19 (part 2 of 2)
Species: Homo sapiens
Database: Enrichr library ENCODE Histone Modifications 2015
Set type: genes marked by a histone modification in a cell type, from ChIP-seq
Resource: http://genome.ucsc.edu/ENCODE/downloads.html

Genes, continued:
MGAM, MGAT4A, MGC2752, MGMT, MIA2, MIB1, MICAL1, MICOS13, MIF4GD, MIGA2, MIIP, MIMS1, MIMS2, MINPP1, MIR1184-3, MIR1204, MIR1207, MIR132, MIR137, MIR1469, MIR152, MIR155, MIR17, MIR1915, MIR2117,
MIR22, MIR3148, MIR3165, MIR3184, MIR34B, MIR3613, MIR3621, MIR3654, MIR3656, MIR3661, MIR3665, MIR3678, MIR3687, MIR3928, MIR3939, MIR423, MIR4284, MIR4442, MIR4492, MIR4505, MIR4526, MIR4645, MIR4664, MIR4665, MIR4683,
MIR4754, MIR4762, MIR4777, MIR4783, MIR4787, MIR484, MIR549A, MIR564, MIR574, MIR583, MIR628, MIR638, MIR676, MIR760, MIR9-2, MIRLET7I, MIS12, MITD1, MITF, MLF1, MLF2, MLLT11, MLLT6, MLST8, MMAA,
MMD2, MMP19, MMP28, MMP7, MMS19, MMUT, MN1, MNS1, MOAP1, MOB2, MOB3A, MOCS2, MOGAT1, MOGAT3, MOGS, MORN2, MPHOSPH8, MPLKIP, MPP1, MPZL3, MRAS, MRC2, MRE11, MRI1, MRM2,
MRNIP, MROCKI, MRPL11, MRPL13, MRPL2, MRPL20, MRPL30, MRPL33, MRPL36, MRPL39, MRPL43, MRPL44, MRPL45, MRPL45P2, MRPL46, MRPL47, MRPL53, MRPL55, MRPL57, MRPL9, MRPS11, MRPS16, MRPS2, MRPS23, MRPS24,
MRPS26, MRPS27, MRPS6, MRPS7, MSI1, MSLN, MST1R, MT1A, MT1F, MT2A, MT3, MTBP, MTERF2, MTERF4, MTFR2, MTG2, MTHFD2L, MTHFR, MTHFS, MTHFSD, MTIF3, MTMR1, MTOR, MTREX, MTRFR,
MTX1, MUL1, MUTYH, MVD, MVK, MXD1, MXI1, MYB, MYCBP, MYDGF, MYH14, MYL6B, MYNN, MYO19, MYO1D, MYO5B, MYO5C, MYO6, MYO9B, MYPN, MYZAP, MZT1, MZT2A, N4BP2L1, N4BP3,
NAA15, NAA40, NAA60, NAA80, NAB1, NAGA, NAGK, NAGLU, NAGPA, NALCN, NALF1, NAP1L3, NAPRT, NARF, NAT9, NBPF1, NBPF11, NCAPD3, NCAPG, NCK1, NCKAP5, NCMAP, NDE1, NDOR1, NDST4,
NDUFA11, NDUFAF1, NDUFAF3, NDUFAF8, NDUFB11, NDUFB9, NDUFS3, NDUFS8, NDUFV2, NDUFV3, NEBL, NECAP1, NEK10, NEK8, NEK9, NELFA, NELL1, NEMF, NEO1, NETO1, NEURL1, NEURL2, NEURL3, NEUROD6, NEUROG3,
NFASC, NFAT5, NFATC2, NFATC4, NFE2, NFKBIA, NFS1, NGEF, NGLY1, NGRN, NHLRC1, NHLRC2, NHLRC4, NHSL2, NICN1, NICOL1, NIPAL1, NIPAL3, NIPAL4, NIPSNAP3A, NIPSNAP3B, NIT1, NKD1, NKTR, NKX2-2,
NKX2-4, NLK, NMB, NME1, NME1-NME2, NME6, NMNAT1, NMRK1, NMT1, NMU, NMUR1, NNT, NOC4L, NOCT, NOG, NOL3, NOL8, NOMO3, NONO, NOP53, NOP58, NOS1AP, NOTCH1, NOTCH2NLA, NOVA1,
NOX1, NPFFR2, NPHP1, NPL, NPR1, NR1D1, NR1H4, NR2C2, NR2F6, NR3C1, NRF1, NRG1, NRM, NSD2, NSL1, NSMAF, NSMCE1, NSUN2, NSUN3, NT5C1A, NT5C3A, NTHL1, NTSR2, NUBP2, NUDCD1,
NUDCD2, NUDT1, NUDT11, NUDT15, NUDT16L1, NUDT19, NUDT5, NUF2, NUFIP1, NUP153, NUP188, NXPH1, NXPH4, NYAP1, OAF, OAS3, OASL, OBI1, OBSL1, ODAD3, ODAD4, ODF2L, ODR4, OFD1, OGA,
OGFOD3, OGFR, OLIG1, OLIG2, OLR1, ONECUT1, OPRL1, ORC3, OSBPL5, OSCP1, OTUD1, OVOL2, OXGR1, OXSM, P2RY2, P3H2, P3H3, P3H4, P4HTM, PABPC4L, PACS2, PADI2, PADI3, PAF1, PAIP2B,
PAK1IP1, PAK5, PALB2, PALD1, PALM2AKAP2, PAM, PAN2, PANK1, PANX2, PAPLN, PAPSS2, PAQR7, PARD3B, PARK7, PARP10, PARP14, PARP16, PASK, PAXIP1, PAXX, PBLD, PBX3, PC, PCBP4, PCCA,
PCDH17, PCDH18, PCDH19, PCDHA1, PCDHA12, PCDHA2, PCDHA3, PCDHA5, PCDHA7, PCDHA8, PCDHAC1, PCDHB1, PCDHB11, PCDHB14, PCDHB15, PCDHB17P, PCDHB18P, PCDHB6, PCDHB7, PCDHB8, PCDHGA1, PCDHGA4, PCDHGA5, PCDHGB1, PCDHGB5,
PCDHGB7, PCED1A, PCID2, PCIF1, PCLO, PCSK4, PCYOX1, PDAP1, PDCD10, PDCD7, PDCL3, PDE10A, PDE1A, PDE4DIP, PDE6D, PDE8B, PDGFA, PDHB, PDK2, PDK3, PDPK1, PDXDC2P, PEAK1, PECR, PELP1,
PEMT, PET100, PET117, PEX11B, PEX11G, PEX12, PEX13, PEX26, PEX3, PEX6, PF4, PFDN2, PFDN4, PFKFB4, PGAM1, PGBD2, PGCKA1, PGGHG, PGLS, PGM2, PGM5, PGS1, PHB1, PHC1, PHF10,
PHF24, PHF7, PHKA2, PHKB, PHKG2, PHLDA2, PHLDA3, PHOSPHO1, PHYHIPL, PI4KA, PIAS3, PIAS4, PIF1, PIGA, PIGB, PIGK, PIGM, PIGS, PIGV, PIGX, PIK3AP1, PIK3CA, PIK3R2, PIMREG, PIP5K1A,
PITPNC1, PJA1, PKHD1L1, PKIA, PLA2G15, PLA2G4C, PLA2R1, PLAA, PLAAT1, PLAAT4, PLAC8, PLAC9, PLAG1, PLAGL2, PLCD1, PLCD4, PLCL1, PLD2, PLEK2, PLEKHA2, PLEKHA3, PLEKHA4, PLEKHD1, PLEKHG2, PLEKHH1,
PLEKHH3, PLEKHM1P1, PLEKHO2, PLIN2, PLIN5, PLLP, PLOD3, PLPPR1, PLPPR5, PLSCR3, PLSCR4, PLXDC2, PLXNA3, PLXNB3, PLXNC1, PMPCA, PMS1, PMS2P1, PMS2P5, PMVK, PNMA2, PNMA3, PNO1, PNPLA7, PNPO,
POGLUT2, POLA1, POLDIP2, POLH, POLK, POLL, POLM, POLR1G, POLR1H, POLR2J, POLR2J2, POLR2J3, POLR2M, POM121, POM121C, POMGNT2, POMK, POP4, PORCN, POU4F1, PPARA, PPCS, PPDPF, PPFIBP2, PPIL2,
PPIL3, PPM1E, PPM1J, PPM1M, PPME1, PPOX, PPP1R14A, PPP1R14C, PPP1R1A, PPP1R1B, PPP1R37, PPP1R3D, PPP1R42, PPP1R8, PPP1R9A, PPP1R9B, PPP2R2C, PPP2R3B, PPP2R3C, PPP2R5B, PPP3R1, PPP4R3A, PPP4R4, PQBP1, PRAME,
PRDM10, PRDM10-DT, PRDM12, PRDM14, PRDM16, PRDM4, PRDM5, PRDM6, PRDX5, PRECSIT, PRELID1, PRELID2, PREX1, PREX2, PRG4, PRIM2, PRKAA1, PRKACA, PRKACB, PRKCZ, PRKDC, PRMT2IP, PRMT5, PRNP, PRORP,
PROS1, PRPF31, PRPF4, PRPS2, PRPSAP1, PRR15, PRR16, PRR19, PRR34, PRRC1, PRRG4, PRRT1, PRRT3, PRRT4, PRRX2, PRSS12, PRSS27, PRTFDC1, PRUNE2, PRXL2A, PRXL2B, PRXL2C, PSCA, PSMA7, PSMB2,
PSMB4, PSMC4, PSMC5, PSMD1, PSMD13, PSMD5, PSME3, PSPH, PTCD2, PTCHD4, PTDSS1, PTGER2, PTGES2, PTGFR, PTGFRN, PTGR1, PTGS2, PTMA, PTMS, PTP4A1, PTPDC1, PTPN23, PTPN5, PTPN9, PTPRD,
PTPRF, PTPRG, PTPRN, PTRHD1, PUF60, PUS10, PWWP2B, PWWP3B, PXT1, PXYLP1, PYCR1, PYGL, PYGO1, PYGO2, QKI, QNG1, QPCT, QRICH1, QRSL1, QTGAL, RAB11B, RAB11FIP1, RAB11FIP2, RAB13, RAB1B,
RAB23, RAB27A, RAB2B, RAB34, RAB3IL1, RAB42, RAB4B, RAB4B-EGLN2, RAB5B, RAB6D, RABEP1, RABEPK, RABL2A, RABL2B, RAD21L1, RAD23B, RAD51AP1, RAD51AP2, RAD54B, RAD9A, RADX, RAET1G, RAET1K, RAI1, RAI2,
RALBP1, RALGAPA1, RALYL, RAMAC, RAMP2, RANBP6, RAP1GAP, RAP2A, RARG, RARRES1, RARS2, RASA1, RASA4, RASGEF1A, RASGEF1B, RASGRF1, RASL10B, RASSF5, RASSF6, RASSF8, RAVER1, RB1CC1, RBL1, RBM10, RBM18,
RBM42, RBM7, RCAN1, RCBTB1, RCE1, RCN1, RCN3, RCSD1, RDH13, RECQL, RECQL4, REEP1, REEP3, REEP4, REEP6, RELA, RELL1, RELL2, RER1, REREP3, RET, RETREG3, REXO1, REXO4, RFC2,
RFC5, RFPL2, RFTN1, RFX6, RFX7, RGCC, RGL2, RGPD8, RGS10, RGS16, RGS20, RGS6, RGS7, RGS9, RHBDD3, RHBDL3, RHBG, RHEB, RHOBTB3, RHOD, RHOQ, RHOV, RIC3, RIC8A, RIGI,
RIIAD1, RILPL2, RIMKLA, RIMOC1, RIMS3, RLN2, RNASEH1, RNASEH1-DT, RNF10, RNF103-CHMP3, RNF122, RNF138P1, RNF139, RNF166, RNF167, RNF181, RNF185, RNF187, RNF19B, RNF20, RNF207, RNF212, RNF217, RNF224, RNF25,
RNGTT, RNLS, RNU11, RNU4ATAC, RO60, ROBO1, ROGDI, ROPN1L, RPA1, RPAP1, RPAP2, RPAP3, RPF1, RPF2, RPIA, RPL19, RPL23AP53, RPL23AP7, RPL23AP82, RPL32P3, RPL35, RPL39L, RPLP1, RPN2, RPP25L,
RPP30, RPP40, RPRD1A, RPRD2, RPRM, RPS10, RPS10-NUDT3, RPS14, RPS19, RPS21, RPS23, RPS26, RPS27A, RPS4Y1, RPS5, RPS6KA4, RPS6KC1, RPUSD1, RPUSD4, RRAGC, RRAGD, RRP7A, RRP7BP, RRP9, RSAD2,
RSF1, RSPH14, RSPH4A, RSPRY1, RSU1, RTF1, RTKN2, RTL5, RTL6, RTL8C, RTN2, RTN4RL2, RUFY1, RUNDC3A, RUNDC3B, RUSC1-AS1, RUSF1, RWDD2A, RWDD2B, RWDD4, RYBP, RYR2, S1PR1, SAC3D1, SACK1A,
SACK1B, SAFB, SAMD11, SAMD12, SAMD14, SAMD15, SAMD4A, SAMD4B, SAP30BP, SARNP, SARS2, SASS6, SBK1, SBK2, SCAMP2, SCAND3, SCARNA16, SCD, SCEL, SCFD1, SCG2, SCG3, SCIN, SCLY, SCML1,
SCN1B, SCN3A, SCN3B, SCN5A, SCN8A, SCNM1, SCNN1G, SCP2, SCPEP1, SCRIB, SCRN3, SCUBE2, SCYL2, SCYL3, SDC1, SDF2, SDF4, SDHAP2, SDHAP3, SDHD, SDK1, SDK2, SDSL, SEC16B, SEC22C,
SEC23A, SEC23B, SEC24A, SEC24C, SEC61A2, SEC61G, SECISBP2, SEH1L, SELENOF, SELENOH, SELENOI, SEMA4B, SEMA5B, SEMA6C, SENP3, SENP3-EIF4A1, SEPSECS, SEPTIN11, SEPTIN3, SEPTIN7P9, SERAC1, SERF2, SERGEF, SERINC5, SERPINA10,
SERPINA6, SERPINB9P1, SERPINI1, SERTM1, SESN1, SETD1B, SETD3, SETD4, SETDB2, SEZ6L2, SFI1, SFSWAP, SFT2D1, SGF29, SGK1, SGK3, SGMS1, SGMS2, SGSH, SGSM1, SH2B1, SH2B3, SH3BGRL2, SH3BP1, SHARPIN,
SHBG, SHISA3, SHISA5, SHOX2, SHTN1, SIM2, SIMC1, SIN3A, SIRAL1, SIRT4, SIRT5, SIX4, SLC10A3, SLC10A7, SLC12A2, SLC12A5, SLC12A7, SLC12A9, SLC13A5, SLC15A1, SLC16A10, SLC16A13, SLC16A2, SLC17A1, SLC17A5,
SLC18B1, SLC19A3, SLC1A1, SLC1A4, SLC22A11, SLC22A15, SLC22A16, SLC22A17, SLC25A11, SLC25A14, SLC25A16, SLC25A18, SLC25A19, SLC25A21, SLC25A27, SLC25A38, SLC25A42, SLC25A43, SLC25A45, SLC25A46, SLC25A5-AS1, SLC25A53, SLC26A11, SLC26A5, SLC27A2,
SLC2A13, SLC2A4, SLC31A1, SLC32A1, SLC35A3, SLC35A4, SLC35E1, SLC35E2B, SLC35F1, SLC35F2, SLC35F4, SLC35G1, SLC38A1, SLC38A10, SLC38A12, SLC38A9, SLC39A13, SLC41A1, SLC43A2, SLC44A2, SLC44A3, SLC45A4, SLC46A2, SLC4A11, SLC4A1AP,
SLC4A4, SLC4A7, SLC50A1, SLC52A1, SLC52A2, SLC52A3, SLC5A3, SLC5A6, SLC60A1, SLC66A1, SLC66A3, SLC68A1, SLC6A1, SLC6A11, SLC6A20, SLC6A4, SLC6A5, SLC6A6, SLC6A7, SLC71A2, SLC71A3P, SLC75A1, SLC7A7, SLC8A3, SLC9A7P1,
SLCO1B1, SLCO1B3, SLCO3A1, SLCO5A1, SLF2, SLFN12L, SLIRP-OT1, SLIT1, SLK, SLN, SMAD2, SMAGP, SMARCB1, SMARCD3, SMC2, SMDT1, SMG6, SMG7, SMG7-AS1, SMG8, SMG9, SMIM10L2A, SMIM10L2B, SMIM13, SMIM19,
SMIM26, SMIM8, SMPD1, SMPD3, SMPDL3B, SMYD4, SMYD5, SNAI1, SNAI2, SNAI3, SNAP23, SNAP91, SNAPC2, SNAR-E, SNCAIP, SNCB, SNHG32, SNORA13, SNORA14B, SNORA16A, SNORA17A, SNORA26, SNORA50C, SNORA61, SNORA63,
SNORA64, SNORA71A, SNORA71D, SNORA9, SNORD110, SNORD114-24, SNORD114-28, SNORD12, SNORD16, SNORD18A, SNORD2, SNORD24, SNORD26, SNORD27, SNORD35B, SNORD36B, SNORD44, SNORD4A, SNORD50A, SNORD52, SNORD54, SNORD55, SNORD58C, SNORD59A, SNORD60,
SNORD61, SNORD68, SNORD70, SNORD74, SNORD75, SNORD77, SNORD80, SNRNP40, SNRPC, SNRPD2, SNRPD3, SNTA1, SNTB1, SNX1, SNX10, SNX11, SNX12, SNX16, SNX22, SNX25, SNX30, SOBP, SOCS1, SOCS6, SON,
SORBS3, SORD, SOWAHA, SOWAHB, SOWAHD, SOX21, SOX5, SOX7, SP1, SP110, SP2, SP3, SPA17, SPAG17, SPAG5, SPAG9, SPATA17, SPATA2, SPATA33, SPATA4, SPATA41, SPATA7, SPEN-AS1, SPICE1, SPIN2B,
SPINK2, SPMIP4, SPNS1, SPNS2, SPOCD1, SPPL2A, SPPL2B, SPRED2, SPRY1, SPRY3, SPRYD3, SPTSSB, SQOR, SQSTM1, SRBD1, SRCAP, SRCIN1, SRD5A1, SREK1, SRGAP1, SRI, SRP19, SRP54, SRR, SRRD,
SRRM2, SRRM3, SRSF11, SRSF8, SRY, SS18L1, SSNA1, SSTR4, ST13, ST20-MTHFS, ST3GAL1, ST3GAL3, ST6GAL1, ST6GALNAC3, ST6GALNAC4, ST7-AS1, ST7-OT4, ST8SIA4, ST8SIA5, ST8SIA6, STAC, STAG1, STAG3L4, STAM, STAMBPL1,
STARD13, STARD4, STARD5, STARD9, STAT2, STAT6, STEAP1, STEAP1B, STEAP4, STING1, STK11IP, STK16, STK25, STK32B, STK32C, STK36, STK40, STON1, STPG2, STRA13, STRADB, STRBP, STRIP2, STRN, STT3A,
STUB1, STX10, STX4, STX8, STXBP5, SUCNR1, SUDS3, SUGP2, SUGT1, SUGT1P1, SULT2A1, SUMO2, SUN2, SUOX, SUPT3H, SUPT4H1, SUPT6H, SUPT7L, SURF1, SURF2, SUSD4, SUZ12P1, SV2C, SVIL, SVOP,
SWI5, SWSAP1, SYCP2L, SYF2, SYK, SYMPK, SYN1, SYN2, SYN3, SYNC, SYNDIG1, SYNGR4, SYNPO2, SYPL2, SYS1, SYS1-DBNDD2, SYT3, SYT4, SYT7, SYT8, SYVN1, SZT2, TAB2, TACC3, TADA2B,
TADA3, TAF11, TAF12, TAF2, TAF3, TAF4, TAF5L, TAF6, TAF9, TAFA4, TALDO1, TAMALIN, TANK, TARDBP, TATDN1, TATDN3, TBC1D2, TBC1D32, TBC1D4, TBC1D8B, TBC1D9, TBCD, TBL1Y, TBL3, TBPL1,
TBX1, TBX2, TBXA2R, TCEAL3, TCEANC, TCF12, TCF7L1, TCHP, TCTN1, TDRP, TEAD3, TECPR1, TECPR2, TEDC1, TEF, TEFM, TEKT4P2, TELO2, TENM4, TENT4A, TENT5A, TENT5C, TERF1, TERF2IP, TERT,
TESK1, TESK2, TESMIN, TET1, TEX22, TFAP2E, TFB2M, TFEC, TFF1, TFPT, TGFB1I1, TGFBRAP1, TGIF2-RAB5IF, TGOLN2, THAP1, THAP11, THAP12, THAP3, THAP4, THAP5, THAP7, THAP7-AS1, THAP8, THBD, THEM4,
THEM6, THEMIS2, THG1L, THOC1, THOC7, THRB, THSD1P1, THSD7A, THYN1, TIAM1, TICAM2, TIGD3, TIGD4, TIGD6, TIGD7, TIMM10, TIMM10B, TIMM8A, TIMM8B, TINCR, TINF2, TIPIN, TIRAP, TLCD2, TLCD3A,
TLE1, TLE2, TLE5, TLK2, TLL2, TLN2, TLR3, TLR4, TLR5, TLR6, TM2D1, TM4SF5, TM9SF1, TMCO4, TMED1, TMED10, TMED10P1, TMED2, TMED8, TMEM106A, TMEM108, TMEM11, TMEM116, TMEM117, TMEM121B,
TMEM123, TMEM126B, TMEM127, TMEM128, TMEM130, TMEM131, TMEM132E-DT, TMEM140, TMEM143, TMEM145, TMEM147, TMEM150C, TMEM154, TMEM160, TMEM161B, TMEM167A, TMEM169, TMEM17, TMEM178A, TMEM181, TMEM185B, TMEM196, TMEM203, TMEM207, TMEM208,
TMEM215, TMEM220, TMEM221, TMEM229B, TMEM230, TMEM232, TMEM243, TMEM253, TMEM26, TMEM272, TMEM37, TMEM39B, TMEM42, TMEM45A, TMEM50A, TMEM50B, TMEM53, TMEM54, TMEM59L, TMEM60, TMEM63A, TMEM63C, TMEM67, TMEM74, TMEM86A,
TMEM8B, TMEM91, TMOD1, TMPPE, TMPRSS2, TMSB15A, TMSB15B, TMT1A, TMTC2, TMTC3, TMX4, TNFAIP6, TNFRSF10A, TNFRSF10A-DT, TNFRSF14, TNFRSF1B, TNFRSF8, TNFSF10, TNFSF12, TNFSF12-TNFSF13, TNFSF13, TNIK, TNK1, TNK2, TNRC6B,
TOB1, TOB2P1, TOE1, TOLLIP, TOM1L2, TOMM20L, TOMM5, TOMM70, TOP6BL, TOPORS, TOR1B, TOX, TOX2, TP53INP2, TP63, TPGS1, TPH2, TPPP3, TPR, TPRG1L, TRAF3, TRAF5, TRAF6, TRAPPC11, TRAPPC13,
TRAPPC2, TRAPPC2B, TRAPPC2L, TRAPPC8, TRHDE, TRIAP1, TRIM14, TRIM15, TRIM22, TRIM25, TRIM37, TRIM41, TRIM67, TRIM71, TRIOBP, TRIP12, TRMT6, TROAP, TRPA1, TRPC4, TSC1, TSEN34, TSG101, TSGA10, TSHZ2,
TSLIG3C, TSNARE1, TSNAX, TSNAX-DISC1, TSNAXIP1, TSPAN10, TSPAN2, TSPAN33, TSPAN5, TSPAN9, TSPYL4, TSR3, TTC13, TTC21A, TTC23L, TTC28, TTC29, TTC8, TTC9C, TTF2, TTI1, TTI2, TTLL11, TTLL12, TTLL13,
TTLL3, TTLL5, TTLL6, TTLL7, TTYH2, TUBB3, TUBB4A, TUBD1, TUBG1, TUBGCP4, TUT1, TUT4, TVP23B, TWIST1, TWNK, TXN2, TXNDC17, TXNIP, TXNRD3, TYK2, TYRO3, TYW1, TYW1B, TYW5, U2AF2,
UAP1, UAP1L1, UBAC2-AS1, UBB, UBE2A, UBE2D4, UBE2E2, UBE2G2, UBE2T, UBE2W, UBE3B, UBE3C, UBFD1, UBL5, UBLCP1, UBN1, UBN2, UBQLN1, UBR4, UBTF, UBXN8, UCHL3, UCHL5, UCKL1, UCP1,
UFD1, UGGT2, UGT1A6, UGT2B15, UGT8, ULBP2, ULBP3, ULK1, UNC45A, UNC50, UNC5D, UNK, UNKL, UPK3B, UQCC3, UQCC6, UQCR10, UQCR11, UQCRC2, URB1, URGCP, USB1, USE1, USP15, USP2,
USP28, USP34, USP40, USP46, USP49, USP5, USP51, UST, UTP15, UTP18, UTP20, UTS2B, VAMP2, VANGL2, VASH1, VASH2, VAT1L, VDAC1, VEPH1, VIPR2, VLDLR, VMA12, VPS11, VPS13B, VPS16,
VPS25, VPS26C, VPS28, VPS33A, VPS45, VPS50, VPS51, VPS54, VRK3, VSNL1, VSTM2A, VSTM2L, VTI1B, VTRNA1-1, VTRNA1-3, VWA1, VWA5A, WARS1, WARS2, WASF1, WASH2P, WASHC2A, WASHC2C, WBP1, WBP2,
WBP2NL, WDFY3, WDPCP, WDR11, WDR25, WDR37, WDR45, WDR54, WDR59, WDR5B, WDR62, WDR77, WDR83OS, WDR90, WDR91, WDSUB1, WFDC1, WHAMMP2, WHAMMP3, WHRN, WIF1, WNK3, WNT1, WNT10A, WNT2,
WNT3A, WRNIP1, WSB2, WSCD1, WTAP, XK, XKR8, XPC, XPO5, XPO6, XRCC3, YBEY, YEATS4, YIF1B, YIPF1, YIPF6, YJU2, YPEL1, YRDC, YWHAH-AS1, YY1AP1, ZBBX, ZBED6, ZBTB20, ZBTB26,
ZBTB3, ZBTB37, ZBTB44, ZBTB45, ZBTB47, ZBTB49, ZBTB5, ZBTB6, ZBTB8B, ZC3H11A, ZC3HAV1, ZCCHC12, ZCCHC3, ZCCHC7, ZCCHC9, ZDHHC1, ZDHHC12, ZDHHC16, ZDHHC21, ZDHHC22, ZDHHC23, ZDHHC24, ZDHHC3, ZFAND1, ZFAND2B,
ZFAND4, ZFAT, ZFHX2, ZFHX4, ZFP3, ZFP37, ZFP64, ZFPM2, ZFTRAF1, ZFYVE9, ZGPAT, ZGRF1, ZHX1-C8orf76, ZKSCAN3, ZMAT3, ZMIZ2, ZMYM4, ZMYND10, ZMYND12, ZNF107, ZNF112, ZNF114, ZNF132, ZNF133, ZNF140,
ZNF141, ZNF142, ZNF155, ZNF16, ZNF165, ZNF174, ZNF181, ZNF2, ZNF20, ZNF211, ZNF213, ZNF22, ZNF221, ZNF225, ZNF226, ZNF229, ZNF230, ZNF233, ZNF234, ZNF250, ZNF275, ZNF284, ZNF285, ZNF286A, ZNF286B,
ZNF292, ZNF300, ZNF300P1, ZNF302, ZNF324B, ZNF333, ZNF335, ZNF33B, ZNF346, ZNF354B, ZNF354C, ZNF385A, ZNF385B, ZNF391, ZNF396, ZNF397, ZNF41, ZNF417, ZNF419, ZNF420, ZNF428, ZNF436-AS1, ZNF438, ZNF443, ZNF446,
ZNF468, ZNF470, ZNF471, ZNF487, ZNF488, ZNF493, ZNF510, ZNF514, ZNF525, ZNF527, ZNF528, ZNF547, ZNF559-ZNF177, ZNF561, ZNF566, ZNF571, ZNF573, ZNF576, ZNF581, ZNF582, ZNF583, ZNF584, ZNF585A, ZNF587, ZNF589,
ZNF594, ZNF600, ZNF605, ZNF610, ZNF613, ZNF614, ZNF620, ZNF621, ZNF623, ZNF629, ZNF630, ZNF638, ZNF641, ZNF658, ZNF671, ZNF680, ZNF688, ZNF689, ZNF696, ZNF697, ZNF70, ZNF703, ZNF707, ZNF717, ZNF726,
ZNF747, ZNF75A, ZNF765, ZNF77, ZNF773, ZNF774, ZNF775, ZNF778, ZNF780B, ZNF783, ZNF784, ZNF787, ZNF790, ZNF804A, ZNF804B, ZNF81, ZNF813, ZNF815P, ZNF829, ZNF83, ZNF84, ZNF845, ZNF846, ZNF850, ZNF853,
ZNF876P, ZNF883, ZNG1C, ZNG1E, ZNHIT1, ZNRF2P1, ZNRF2P2, ZPR1, ZRANB3, ZRSR2, ZSCAN12, ZSCAN16, ZSCAN2, ZSCAN20, ZSCAN26, ZSWIM2, ZWINT, ZXDB
